Organism: Homo sapiens
Source: Harmonizome dataset PFOCR Pathway Figure Associations 2024
Set type: pathway
Association: protein-pathway associations extracted from figures in published literature
Measurement: association by literature curation

Genes (11):
TRAF6, TLR3, IRF3, TRAF3, IRF7, TBK1, IRAK1, CD14, TLR8, IRAK4, TLR7

Set: PMC2593077__F2
Hepatitis C and Innate Immunity - Recent Advances (Pathway Figure Optical Character Recognition, )
Study: PMC2593077
Link: https://pfocr.wikipathways.org/figures/PMC2593077__F2.html
